NAD+-protein mono-ADP-ribosyltransferase activity
Drosophila melanogaster, Gene Ontology annotations

Catalysis of the reaction: amino acyl-[protein] + NAD+ = H+ + (ADP-D-ribosyl)-amino acyl-[protein] + nicotinamide.

Identifier: GO:1990404
Synonyms: protein ADP-ribosylase activity; protein mono-ADP-ribosyltransferase activity
Parent terms: is a pentosyltransferase activity; is a catalytic activity, acting on a protein
Child terms with annotated genes: NAD+-protein-lysine ADP-ribosyltransferase activity (1); NAD+-protein-serine ADP-ribosyltransferase activity (1); NAD+-protein-aspartate ADP-ribosyltransferase activity (3); NAD+-protein-glutamate ADP-ribosyltransferase activity (3)
Aspect: molecular function
Evidence codes: IDA direct assay; IMP mutant phenotype

Genes annotated directly (2):
- Parp16 (Poly(ADP-ribose) polymerase 16): enables, IMP PMID:27874829
- Parp1 (Poly-(ADP-ribose) polymerase 1): enables, IDA PMID:12183365

Further genes annotated to more specific terms (1):
Tnks
